Organism: Rattus norvegicus
Source: Alliance of Genome Resources disease annotations
Evidence codes: IEA electronic annotation

Associated genes (12):
- Gh1 (growth hormone 1): implicated via orthology, IEA based on GH1 (Hsa)
- Lmna (lamin A/C): implicated via orthology, IEA based on LMNA (Hsa), LamC (Dme), Lmna (Mmu), lmn-1 (Cel)
- Lmnb1 (lamin B1): implicated via orthology, IEA based on LamC (Dme), lmn-1 (Cel)
- Lmnb2 (lamin B2): implicated via orthology, IEA based on LamC (Dme), lmn-1 (Cel)
- Mtx2 (metaxin 2): implicated via orthology, IEA based on MTX2 (Hsa)
- Pdgfrb (platelet derived growth factor receptor beta): implicated via orthology, IEA based on PDGFRB (Hsa)
- Pif1 (PIF1 5'-to-3' DNA helicase): implicated via orthology, IEA based on PIF1 (Sce)
- Pold1 (DNA polymerase delta 1, catalytic subunit): implicated via orthology, IEA based on POLD1 (Hsa)
- Polg (DNA polymerase gamma, catalytic subunit): implicated via orthology, IEA based on MIP1 (Sce)
- Sirt6 (sirtuin 6): implicated via orthology, IEA based on Sirt6 (Mmu)
- Vcpip1 (valosin containing protein interacting protein 1): implicated via orthology, IEA based on Vcpip1 (Mmu)
- Zmpste24 (zinc metallopeptidase STE24): implicated via orthology, IEA based on STE24 (Sce), Zmpste24 (Mmu)

Further genes annotated to more specific terms (4):
Slc25a24 Sprtn Banf1 Polr3a

Disease: progeria
A progeroid syndrome characterized by extreme short stature, low body weight, early loss of hair, lipodystrophy, scleroderma, decreased joint mobility, osteolysis, and facial features that resemble aged persons that has material basis in mutation in the LMNA gene on chromosome 1q22.
Identifier: DOID:3911
Synonyms: HGPS; Hutchinson-Gilford disease; Hutchinson-Gilford progeria syndrome; Hutchinson-Gilford Progeria Syndromes; Hutchinson-Gilford syndrome
Parent terms: is a autosomal dominant disease; is a progeroid syndrome; is a inherited metabolic disorder; is a Premature Aging; is a Laminopathies
Child terms with annotated genes: Fontaine progeroid syndrome (1); Wiedemann-Rautenstrauch syndrome (1); Ruijs-Aalfs syndrome (1); Progeria Syndrome, Childhood-Onset (1)
